# PMC3712200-584604.f1.pdf-22-ZIC2 ZIC2

Organism: Homo sapiens
Source: Enrichr library Rummagene transcription factors
Set type: gene sets mined from supplementary tables of open-access papers
Resource: https://rummagene.com/

Genes (88):
- ACSL4 (acyl-CoA synthetase long chain family member 4)
- AIFM2 (AIF family member 2, ferroptosis suppressor)
- ARID3A (AT-rich interaction domain 3A)
- ATG12 (autophagy related 12)
- BACH1 (BTB domain and CNC homolog 1)
- BNC1 (basonuclin zinc finger protein 1)
- BTN2A1 (butyrophilin subfamily 2 member A1)
- BTN2A2 (butyrophilin subfamily 2 member A2)
- BTN2A3P (butyrophilin subfamily 2 member A3, pseudogene)
- CCNJ (cyclin J)
- CDC42EP1 (CDC42 effector protein 1)
- CDK17 (cyclin dependent kinase 17)
- CDK6 (cyclin dependent kinase 6)
- CEP43 (centrosomal protein 43)
- CHD7 (chromodomain helicase DNA binding protein 7)
- CLCF1 (cardiotrophin like cytokine factor 1)
- CLTRN (collectrin, amino acid transport regulator)
- COQ10B (coenzyme Q10B)
- CTDSPL2 (CTD small phosphatase like 2)
- DNAJB9 (DnaJ heat shock protein family (Hsp40) member B9)
- DUSP1 (dual specificity phosphatase 1)
- DUSP6 (dual specificity phosphatase 6)
- EHD1 (EH domain containing 1)
- FAF2 (Fas associated factor family member 2)
- GEM (GTP binding protein overexpressed in skeletal muscle)
- HAS2 (hyaluronan synthase 2)
- HOXC13 (homeobox C13)
- ITGA5 (integrin subunit alpha 5)
- JAZF1 (JAZF zinc finger 1)
- JUNB (JunB proto-oncogene, AP-1 transcription factor subunit)
- KCNF1 (potassium voltage-gated channel modifier subfamily F member 1)
- KLF7 (KLF transcription factor 7)
- LATS2 (large tumor suppressor kinase 2)
- LDLRAD3 (low density lipoprotein receptor class A domain containing 3)
- MAFF (MAF bZIP transcription factor F)
- MED10 (mediator complex subunit 10)
- MEX3C (mex-3 RNA binding family member C)
- MTX3 (metaxin 3)
- MXD1 (MAX dimerization protein 1)
- NECAP1 (NECAP endocytosis associated 1)
- NFKBIB (NFKB inhibitor beta)
- NOC3L (NOC3 like DNA replication regulator)
- NR1D2 (nuclear receptor subfamily 1 group D member 2)
- NUDCD3 (NudC domain containing 3)
- PARD6B (par-6 family cell polarity regulator beta)
- PDPK1 (3-phosphoinositide dependent protein kinase 1)
- PDPK2P (3-phosphoinositide dependent protein kinase 2, pseudogene)
- PHLDA3 (pleckstrin homology like domain family A member 3)
- PI4K2A (phosphatidylinositol 4-kinase type 2 alpha)
- POLH (DNA polymerase eta)
- PRB1 (proline rich protein BstNI subfamily 1)
- PRB2 (proline rich protein BstNI subfamily 2)
- PRB3 (proline rich protein BstNI subfamily 3)
- PRB4 (proline rich protein BstNI subfamily 4)
- PRDM1 (PR/SET domain 1)
- PRH1 (proline rich protein HaeIII subfamily 1)
- PRH2 (proline rich protein HaeIII subfamily 2)
- PTRH2 (peptidyl-tRNA hydrolase 2)
- RAB32 (RAB32, member RAS oncogene family)
- RBM18 (RNA binding motif protein 18)
- RIOK3 (RIO kinase 3)
- RRAS2 (RAS related 2)
- SACK1G (scaffolding CK1 anchoring protein G)
- SBNO2 (strawberry notch homolog 2)
- SBSN (suprabasin)
- SFXN1 (sideroflexin 1)
- SMN1 (survival of motor neuron 1, telomeric)
- SMN2 (survival of motor neuron 2, centromeric)
- SNX9 (sorting nexin 9)
- SPEN (spen family transcriptional repressor)
- SPRY4 (sprouty RTK signaling antagonist 4)
- TAF13 (TATA-box binding protein associated factor 13)
- TAF1A (TATA-box binding protein associated factor, RNA polymerase I subunit A)
- TBX2 (T-box transcription factor 2)
- TFAM (transcription factor A, mitochondrial)
- TGM2 (transglutaminase 2)
- THAP1 (THAP domain containing 1)
- TICAM1 (TIR domain containing adaptor molecule 1)
- TUBA4A (tubulin alpha 4a)
- TXNL4B (thioredoxin like 4B)
- UBTD1 (ubiquitin domain containing 1)
- UGCG (UDP-glucose ceramide glucosyltransferase)
- VKORC1L1 (vitamin K epoxide reductase complex subunit 1L1)
- ZCCHC8 (zinc finger CCHC-type containing 8)
- ZFP36L1 (ZFP36 like 1 zinc finger CCCH-type)
- ZNF143 (zinc finger protein 143)
- ZNF267 (zinc finger protein 267)
- ZNF383 (zinc finger protein 383)

Study: PMC3712200
